Set: transcription by RNA polymerase I (GO:0006360)
Species: Drosophila melanogaster
Database: FlyEnrichr library GO Biological Process GeneRIF
Set type: genes linked to the term through PubMed papers that mention both

Genes (10):
cal1 Cenp-C cid Dref Fcp1 mTTF Myc Rcd5 S6k vito
